Organism: Homo sapiens
Source: Harmonizome
Biomolecular interactions between metabolites and proteins, such as processing enzymes, curated from literature

ECHS1, EHHADH, HADH, HADHA, HSD17B10, HSD17B4 ((S)-Hydroxyoctanoyl-CoA)
ECHS1, EHHADH, HADHA (3-Hydroxyisovaleryl-CoA; A hydroxy fatty acyl-CoA that results from the formal condensation of the thiol group of coenzyme A with the carboxy group of 3-hydroxyisovaleric acid. (Chemical Entities of Biological Interest Ontology, CHEBI_28291))
PTGS1, PTGS2, SLC22A6 (Carprofen; Propanoic acid in which one of the methylene hydrogens is substituted by a 6-chloro-9H-carbazol-2-yl group. A non-steroidal anti-inflammatory drug, it is no longer used in human medicine but is still used for treatment of arthritis in elderly dogs. (Chemical Entities of Biological Interest Ontology, CHEBI_364453))
GLB1, LCT, ST3GAL5 (Ganglioside GA1 (d18:1/16:0))
ABCB1, CYP3A4 (Methylprednisolone)
CYP2C9, PTGS1, PTGS2 (Lornoxicam)
ABCB1 (Voacamine; A citraconoyl group that has formula C43H52N4O5. (Chemical Entities of Biological Interest Ontology, CHEBI_10014))
CYP2C9, CYP2D6, PDPK1, PTGS2 (Celecoxib)
CMBL (3-Chloro-2-methyldienelactone; A halo fatty acid that has formula C7H5ClO4. (Chemical Entities of Biological Interest Ontology, CHEBI_81660))
ALDH1A3, ALDH3A1, ALDH3B1, ALDH3B2 (Phenylacetic acid; A monocarboxylic acid that is benzene substituted with a carboxymethyl functional group. (Chemical Entities of Biological Interest Ontology, CHEBI_30745))
BCHE, CYP19A1, CYP3A4, PTGS2, XDH (Chlorphenesin)
CA1, CA2, CA4, CA7, SLC22A6 (Ethoxzolamide; 1,3-Benzothiazole substituted a sulfonamide and an ethoxy group at positions 2 and 6, respectively. A carbonic anhydrase inhibitor, it has been used in the treatment of glaucoma, and as a diuretic. (Chemical Entities of Biological Interest Ontology, CHEBI_101096))
FASN (Cerulenin; An epoxydodecadienamide isolated from several species, including Acremonium, Acrocylindrum and Helicoceras. It inhibits the biosynthesis of several lipids by interfering with enzyme function. (Chemical Entities of Biological Interest Ontology, CHEBI_171741))
GLB1, LCT, ST3GAL5 (Ganglioside GA1 (d18:1/24:1(15Z)))
ATIC, DCK, DHFR, GART, SLC29A1, TYMS (Pemetrexed)
B3GNT2 (Lacto-N-triaose)
CYP1A2, CYP3A4, SLC22A6 (Nafcillin; A penicillin that has formula C21H22N2O5S. (Chemical Entities of Biological Interest Ontology, CHEBI_7447))
VDR (Dihydrotachysterol)
DPEP1, SLC22A6, SLC22A7 (Cilastatin)
PDXK, PDXP, PHOSPHO2, PNPO (Pyridoxamine; A monohydroxypyridine that is pyridine substituted by a hydroxy group at position 3, an aminomethyl group at position 4, a hydroxymethyl group at position 5 and a methyl group at position 2. (Chemical Entities of Biological Interest Ontology, CHEBI_16410))
AKR1C4, CYP27A1 (5-b-Cholestane-3a ,7a ,12a-triol)
DPEP2 (Leukotriene E4; A leukotriene that has formula C23H37NO5S. (Chemical Entities of Biological Interest Ontology, CHEBI_15650))
ABCB1, CYP2D6, CYP3A4, CYP3A5, CYP3A7, MTOR (Temsirolimus)
CHRM3 (Methacholine)
EPHX2 ((9S,10S)-10-hydroxy-9-(phosphonooxy)octadecanoate; Trianion of (9S,10S)-10-hydroxy-9-(phosphonooxy)octadecanoic acid arising from deprotonation of carboxylic acid and phosphate functions. (Chemical Entities of Biological Interest Ontology, CHEBI_58796))
MOCS1, MOCS2 (Cyclic pyranopterin monophosphate)
CHRM1, CHRM2, CHRM3 (Diphenidol)
AKR1C4, AKR1D1 (21-Hydroxy-5b-pregnane-3,11,20-trione)
GLB1, LCT, ST3GAL5 (Ganglioside GA1 (d18:1/25:0))
CYP27A1 (3a,7a,12a-Trihydroxy-5b-cholestan-26-al)

Collection: HMDB Metabolites of Enzymes
